Organism: Dictyostelium discoideum
Source: Gene Ontology annotations
Aspect: cellular component
Evidence codes: IBA biological aspect of ancestor; IDA direct assay; IEA electronic annotation

Genes annotated directly (3):
- casK: part of, IDA PMID:1488055; IBA
- csnk2b (hypothetical protein): part of, IEA; IBA
- DDB_G0286481: part of, IBA

GO term: protein kinase CK2 complex
A protein complex that possesses protein serine/threonine kinase activity, and contains two catalytic alpha subunits and two regulatory beta subunits. Protein kinase CK2 complexes are found in nearly every subcellular compartment, and can phosphorylate many protein substrates in addition to casein.
Identifier: GO:0005956
Synonyms: casein kinase II complex
Parent terms: is a intracellular protein-containing complex; is a serine/threonine protein kinase complex
